# Scrib-APC-beta-catenin complex (GO:0034750)

Organism: Homo sapiens
Source: miEAA, GO Annotations indirect mature

microRNAs (6):
hsa-miR-186-5p, hsa-miR-193b-3p, hsa-miR-296-5p, hsa-miR-766-3p, hsa-miR-877-3p, hsa-miR-93-3p
